BL2433 (UBA3)
Homo sapiens, Harmonizome dataset NURSA Protein Complexes

Set type: protein complex
Association: protein-protein complex associations by identification of protein in complex recovered using IP-MS
Measurement: protein complex by immuno-precipitation followed by mass spectrometry

Genes (202):
NOP58, HSP90B1, RAN, POLDIP3, HNRNPM, HNRNPD, DSP, NACA, RPL13, RPL7, PCBP1, HSPB1, WDR91, RPL19, SF3A1, HNRNPR, PCBP2, DDX21, ILF2, RPL18, LMNA, YBX1, PSAT1, NUP153, RBM25,
GTF2I, DDX17, H1-3, AP2A1, RBM14, RACGAP1, WTAP, ZC3H11A, HNRNPU, KIF23, NOL7, RPS9, NPM1, RBM15, ACTC1, RUVBL1, SMARCB1, ARFGAP3, HSPA5, ANXA2, RPS4Y1, RFC2, PRDX6, HSPA1L, RFC4,
TOP2B, PUF60, NOP56, TBC1D15, HNRNPAB, FUBP1, RBM39, HSPA6, EIF3CL, LDHA, PARG, TOP1, CDC5L, MATR3, EXOSC1, EIF4A3, RBMXL1, EEF1A1, UBP1, DDX19A, HDGF, PRPF6, HSPA8, GAPDH, NDRG1,
TKT, NOP2, MKI67, DHX9, FLNA, EEF1G, PHGDH, WDR5, RPL4, RPRD2, SMC2, CCAR2, MSH6, YWHAG, HNRNPL, FAM161A, SFPQ, RPS3, RBM28, FNBP4, KPNB1, CCDC171, DDX5, HCFC1, HNRNPA1,
SNRPB2, ELAVL1, RPL7A, NUMA1, GATAD2A, TUBA3E, HSPA1B, DHX15, UBA1, ILF3, S100A7, PRPF8, VIM, EEF1A2, NCOA5, RFC5, VAT1, RFC3, DDX50, SF3B2, SMARCA4, PGK1, FBL, TUBB4B, ACTL6A,
AHSA1, EXOSC6, MDC1, SET, LDHB, DKC1, PTBP1, PRC1, SND1, TRIP13, EFTUD2, SLTM, PBRM1, RPL8, SNRNP200, RAD50, YWHAB, PLIN5, ACTB, EPRS1, ENO1, ALDOA, MTA2, RPS6, XRCC6,
GCN1, KHDRBS1, DIDO1, CNOT1, NOLC1, HNRNPK, EIF4A2, U2AF1, PRDX1, PARP1, DDX39A, SF3B3, HSP90AA1, ANLN, EIF2S1, YWHAZ, RPL15, RARS1, TARDBP, HDAC1, TRIM21, ANXA1, EIF4A1, H1-1, FEN1,
RRP7A, RNH1, PRDX2, FIP1L1, FASN, RPS8, NUCLEOLIN, ARHGAP11A, DCD, SAR1A, ALYREF, TOP2A, TUBB, SYMPK, RUVBL2, TUBA1B, CTTN, RIF1, YWHAE, RPLP0, PSMC6, TRMT1, AMBRA1, HSP90AB1, RPL3,
UTP18, NAT10
